# endocytic recycling

Organism: Aspergillus nidulans FGSC A4
Source: Gene Ontology annotations
Aspect: biological process
Evidence codes: IBA biological aspect of ancestor

The directed movement of membrane-bounded vesicles from endosomes back to the plasma membrane, a trafficking pathway that promotes the recycling of internalized transmembrane proteins.

Genes annotated directly: involved in, IBA (7):
ANIA_01280, ANIA_02011, ANIA_04014, ANIA_06112, ANIA_07993, ANIA_10594, snx4

Identifier: GO:0032456
Synonyms: retrograde transport, endosome to plasma membrane
Parent terms: is a endosomal transport; is a vesicle-mediated transport to the plasma membrane
